Gene set: PMC9700786-41467 2022 34980 MOESM5 ESM.xlsx-14-3-3 CHK2 Thr Hi-P-Unnamed 10 CHEK2
Species: Homo sapiens
Database: Enrichr library Rummagene kinases
Study: PMC9700786
Set type: gene sets mined from supplementary tables of open-access papers
Resource: https://rummagene.com/

Genes (179):
ABHD15, ADAM17, ADGB, AFTPH, AHNAK, AKAP8L, ALMS1, ANO8, AP1B1, ARHGAP1, ARHGAP32, ARHGEF16, ARHGEF17, ARID1B, ATP1A3, BHLHE41, BRD8, BYSL, CCDC89, CCDC93, CDC42EP3, CLASP2, CLIC1, CLSPN, COG1,
COL14A1, CPS1, CPSF7, DCHS1, DENND1A, DHX37, DIDO1, DMRT3, DNM2, DNTTIP2, DOCK11, DOCK2, DOK3, DRC2, DST, EFR3A, EFTUD2, ENAM, EPB41L1, FGD3, FLI1, FLNA, GAK, GIT2, HADH,
HERC2, HPS6, ICE1, IFNA1, IFNA10, IFNA13, IFNA14, IFNA16, IFNA17, IFNA2, IFNA21, IFNA4, IFNA5, IFNA6, IFNA7, IFNA8, INVS, IRS2, KHSRP, KMT2A, KMT2C, LEO1, MAP1A, MAP3K6, MAPK8IP1,
MDC1, MED30, MEIOC, MFF, MIB2, MOXD1, MT1X, MT2A, MTAP, MTM1, MTMR2, MTSS1, MUC16, MYH10, MYH7, MYH9, NAV3, NCF1, NCF1B, NCF1C, NFX1, NOL8, NYAP2, OR2T2, OR2T35,
PDE4A, PGAM1, PGAM4, PGBD1, PGBD2, PLCE1, PLEKHA7, PODNL1, PPFIA3, PRG4, PRKD1, RAB11FIP2, REPS1, RETREG1, RGS3, RHOBTB3, RNF11, RNF169, RNF20, RNF213, RNF40, RPL18A, RPRD2, RRBP1, RRP1B,
SASS6, SCAMP1, SEPSECS, SHROOM4, SNAPC2, SORBS1, SOX10, SOX9, SPATA31A1, SPATA31A3, SPATA31A5, SPATA31A6, SPATA31A7, SPATA31C1, SPATA31C2, SPATA31E1, SPHK2, STXBP1, SYNE2, SYNM, SYNPO2L, TAF1, TAF1L, TCF25, TIAM2,
TMEM175, TOX4, TRIM38, TYW5, UBE2O, UTP18, VARS1, ZFHX2, ZFP3, ZFP90, ZFYVE19, ZKSCAN7, ZKSCAN8, ZNF106, ZNF12, ZNF260, ZNF281, ZNF287, ZNF317, ZNF395, ZNF420, ZNF486, ZNF506, ZNF629, ZNF679,
ZNF722, ZNF735, ZNF750, ZNF852
